GO term: thyroid gland development
Species: Canis lupus familiaris
Database: Gene Ontology annotations
Description: The process whose specific outcome is the progression of the thyroid gland over time, from its formation to the mature structure. The thyroid gland is an endoderm-derived gland that produces thyroid hormone.
Identifier: GO:0030878
Parent terms: is a gland development; part of endocrine system development
Aspect: biological process
Evidence codes: IEA electronic annotation; ISS sequence or structural similarity

Genes annotated directly (1):
- PAX8 (paired box 8): involved in, ISS

Genes annotated directly: involved in, IEA (5):
EDNRA EDN1 TUBB1 FOXE1 TG
